# L-histidine transport

Organism: Gallus gallus
Source: Gene Ontology annotations
Aspect: biological process
Evidence codes: IEA electronic annotation

The directed movement of a L-histidine into, out of or within a cell, or between cells, by means of some agent such as a transporter or pore.

Genes annotated directly (1):
- SLC7A5 (solute carrier family 7 member 5): involved in, IEA

Further genes annotated to more specific terms (1):
SLC15A4

Identifier: GO:1902024
Parent terms: is a aromatic amino acid transport; is a basic amino acid transport; is a L-amino acid transport
Child terms with annotated genes: L-histidine transmembrane export from vacuole (1)
